NCI-H1793
Homo sapiens, Harmonizome dataset COSMIC Cell Line Gene CNV Profiles

disease: adenocarcinoma; non-small cell lung cancer (Cell Line Ontology, CLO_0008020)

Set type: cell line
Association: gene-cell line associations by copy number variation of gene across cell lines
Measurement: copy number variation by microarray

High copy number (2):
EID3 TXNRD1

Low copy number (8):
SH3D19, DEFB109A, RPA4, TPTE, ZNF705A, FAM66A, DIAPH2, LOC649352
